Organism: Homo sapiens
Source: Rat Genome Database disease ontology annotations
Evidence codes: IAGP association of genotype and phenotype

Genes annotated directly (5):
- COL9A1 (collagen type IX alpha 1 chain): IAGP from ClinVar PMID:25741868
- FBN1 (fibrillin 1): IAGP from ClinVar; IAGP from ClinVar PMID:10189222; IAGP from ClinVar PMID:10229672; 72 more
- MYH11 (myosin heavy chain 11): IAGP from ClinVar PMID:25741868
- TGFBR1 (transforming growth factor beta receptor 1): IAGP from ClinVar PMID:16596670; IAGP from ClinVar PMID:25741868
- TGFBR2 (transforming growth factor beta receptor 2): IAGP from ClinVar PMID:16791849; IAGP from ClinVar PMID:16928994

Disease: Marfanoid Hypermobility Syndrome
Identifier: DOID:9004097
Synonyms: Marfan syndrome type 1
Parent terms: is a Marfan syndrome; is a syndrome
